monoatomic cation homeostasis (GO:0055080)
Homo sapiens, miEAA, GO Annotations indirect mature

microRNAs (120):
hsa-miR-183-5p, hsa-miR-877-3p, hsa-miR-452-5p, hsa-miR-606, hsa-miR-21-5p, hsa-miR-1185-1-3p, hsa-miR-4272, hsa-miR-892c-3p, hsa-let-7f-1-3p, hsa-miR-144-3p, hsa-miR-378a-3p, hsa-miR-1185-2-3p, hsa-miR-888-5p, hsa-miR-7-1-3p, hsa-miR-4742-3p, hsa-miR-302a-5p, hsa-miR-7-2-3p, hsa-miR-548o-3p, hsa-miR-6877-3p, hsa-miR-192-5p, hsa-miR-889-5p, hsa-miR-6780a-3p, hsa-miR-93-3p, hsa-miR-4775, hsa-miR-1297,
hsa-miR-6076, hsa-miR-2114-3p, hsa-miR-7974, hsa-miR-548az-3p, hsa-miR-215-5p, hsa-miR-193b-3p, hsa-miR-6781-3p, hsa-miR-4652-3p, hsa-miR-4465, hsa-miR-6755-3p, hsa-miR-548e-3p, hsa-miR-3188, hsa-miR-19a-3p, hsa-miR-32-3p, hsa-miR-302f, hsa-miR-5582-3p, hsa-miR-548a-3p, hsa-miR-384, hsa-miR-98-3p, hsa-miR-3685, hsa-miR-4666a-3p, hsa-miR-944, hsa-miR-506-3p, hsa-miR-8063, hsa-miR-199a-5p,
hsa-miR-4676-3p, hsa-miR-615-3p, hsa-miR-6797-3p, hsa-miR-616-5p, hsa-miR-197-3p, hsa-miR-27a-3p, hsa-miR-186-5p, hsa-miR-27b-3p, hsa-miR-550a-5p, hsa-miR-6509-3p, hsa-miR-4687-3p, hsa-miR-134-3p, hsa-let-7f-2-3p, hsa-miR-4999-5p, hsa-miR-19b-3p, hsa-miR-6764-3p, hsa-miR-381-3p, hsa-miR-6819-3p, hsa-miR-106b-3p, hsa-miR-4268, hsa-let-7b-3p, hsa-miR-149-5p, hsa-miR-4700-3p, hsa-miR-4795-3p, hsa-miR-485-5p,
hsa-miR-24-1-5p, hsa-miR-4743-3p, hsa-miR-423-3p, hsa-miR-5697, hsa-miR-141-5p, hsa-miR-130b-5p, hsa-miR-4490, hsa-miR-331-3p, hsa-miR-181a-2-3p, hsa-miR-4789-5p, hsa-miR-4448, hsa-miR-6720-5p, hsa-miR-3975, hsa-miR-371b-5p, hsa-miR-300, hsa-miR-4774-5p, hsa-miR-5007-3p, hsa-miR-6824-3p, hsa-miR-548f-3p, hsa-miR-6849-3p, hsa-miR-2682-3p, hsa-miR-1323, hsa-miR-590-3p, hsa-miR-26a-5p, hsa-miR-320a-3p,
hsa-miR-26b-5p, hsa-miR-155-5p, hsa-miR-548ar-3p, hsa-miR-4477a, hsa-miR-126-5p, hsa-let-7b-5p, hsa-miR-373-5p, hsa-miR-6512-3p, hsa-miR-4639-5p, hsa-miR-1279, hsa-miR-6823-3p, hsa-miR-18a-3p, hsa-miR-125b-5p, hsa-miR-7849-3p, hsa-miR-2467-5p, hsa-miR-7114-5p, hsa-miR-6772-3p, hsa-miR-101-3p, hsa-miR-6884-5p, hsa-let-7a-3p
